Organism: Homo sapiens
Source: Orphanet rare diseases and associated genes

Associated genes (1):
- STXBP1 (syntaxin binding protein 1): disease-causing germline mutation(s), PMID:32643187

Disease: STXBP1-related developmental and epileptic encephalopathy
A rare genetic neurological disorder characterized by a phenotypic spectrum comprising severe intellectual disability, developmental delay, and, in the majority of cases, early-onset epilepsy. The most frequent seizure type are epileptic spasms, but a broad spectrum of seizure types has been reported. Motor disturbances include ataxia, hypotonia, dystonia, tremor, spasticity, and dyskinesia. Some patients may also present with autism/autistic-like features. Older patients have been reported to show signs of parkinsonism, including tremor, bradykinesia, and antecollis.
Identifier: ORPHA:599373
Parent terms: is a Neonatal/infantile-onset epilepsy syndrome; is a Rare syndromic intellectual disability without multiple congenital anomalies/dysmorphic syndrome
